Intrinsic apoptosis suppressors, FerrDb: gene and evidence
Organism: Homo sapiens

WFS1: GOBP: negative regulation of intrinsic apoptotic signaling pathway [WFS1 inhibits Intrinsic-apoptosis; go]
EPO: GOBP: negative regulation of intrinsic apoptotic signaling pathway [EPO inhibits Intrinsic-apoptosis; go]
SFRP2: GOBP: negative regulation of intrinsic apoptotic signaling pathway [SFRP2 inhibits Intrinsic-apoptosis; go]
GPX1: GOBP: negative regulation of intrinsic apoptotic signaling pathway [GPX1 inhibits Intrinsic-apoptosis; go]
DDIAS: GOBP: negative regulation of intrinsic apoptotic signaling pathway [DDIAS inhibits Intrinsic-apoptosis; go]
HELLS: GOBP: negative regulation of intrinsic apoptotic signaling pathway [HELLS inhibits Intrinsic-apoptosis; go]
XBP1: GOBP: negative regulation of intrinsic apoptotic signaling pathway [XBP1 inhibits Intrinsic-apoptosis; go]
NFE2L2: GOBP: negative regulation of intrinsic apoptotic signaling pathway [NFE2L2 inhibits Intrinsic-apoptosis; go]
IVNS1ABP: GOBP: negative regulation of intrinsic apoptotic signaling pathway [IVNS1ABP inhibits Intrinsic-apoptosis; go]
SIRT1: GOBP: negative regulation of intrinsic apoptotic signaling pathway [SIRT1 inhibits Intrinsic-apoptosis; go]
IKBKG: GOBP: negative regulation of intrinsic apoptotic signaling pathway [IKBKG inhibits Intrinsic-apoptosis; go]
PARL: GOBP: negative regulation of intrinsic apoptotic signaling pathway [PARL inhibits Intrinsic-apoptosis; go]
ING2: GOBP: negative regulation of intrinsic apoptotic signaling pathway [ING2 inhibits Intrinsic-apoptosis; go]
BDKRB2: GOBP: negative regulation of intrinsic apoptotic signaling pathway [BDKRB2 inhibits Intrinsic-apoptosis; go]
TMEM161A: GOBP: negative regulation of intrinsic apoptotic signaling pathway [TMEM161A inhibits Intrinsic-apoptosis; go]
ZNF385A: GOBP: negative regulation of intrinsic apoptotic signaling pathway [ZNF385A inhibits Intrinsic-apoptosis; go]
MARCHF7: GOBP: negative regulation of intrinsic apoptotic signaling pathway [MARCHF7 inhibits Intrinsic-apoptosis; go]
INS: GOBP: negative regulation of intrinsic apoptotic signaling pathway [INS inhibits Intrinsic-apoptosis; go]
NME5: GOBP: negative regulation of intrinsic apoptotic signaling pathway [NME5 inhibits Intrinsic-apoptosis; go]
MUC1: GOBP: negative regulation of intrinsic apoptotic signaling pathway [MUC1 inhibits Intrinsic-apoptosis; go]
HSPB1: GOBP: negative regulation of intrinsic apoptotic signaling pathway [HSPB1 inhibits Intrinsic-apoptosis; go]
CXCL12: GOBP: negative regulation of intrinsic apoptotic signaling pathway [CXCL12 inhibits Intrinsic-apoptosis; go]
SNAI2: GOBP: negative regulation of intrinsic apoptotic signaling pathway [SNAI2 inhibits Intrinsic-apoptosis; go]
RRM2B: GOBP: negative regulation of intrinsic apoptotic signaling pathway [RRM2B inhibits Intrinsic-apoptosis; go]
CREB3: GOBP: negative regulation of intrinsic apoptotic signaling pathway [CREB3 inhibits Intrinsic-apoptosis; go]
